AIRE (autoimmune regulator)
Homo sapiens, ChEA3, Enrichr query co-occurrence library

Content: the 300 genes that most often appear with the factor in gene lists submitted for enrichment analysis

Co-occurring genes (296):
DNMT3L, PRXL2A, NCOA3, BHLHE40, FOS, CSTB, DDR2, CXCL10, PRDM1, IL10, LILRB1, STAT1, EGR1, CCR6, AHR, EGR2, STAT4, CDKN1A, IL18, TINAGL1, CEBPB, VSIG2, ICOSLG, STAT3, TRPM2,
CCL2, IRF1, IRF8, NOTCH1, HID1, ICAM1, GJD3, TMEM17, STAT5A, DAPP1, SLC44A4, EFNA2, AKR1D1, MYC, NFKB1, NUPR1, CREB1, HSPB1, VDR, LITAF, TNC, EPRS1, ADA, IL2RA, DUSP12,
PLPPR3, PRNP, TGFBI, CEBPA, NR5A2, HCK, LILRB3, TNFAIP3, CACNA1A, IKZF1, PFKFB3, PDE4C, DLEC1, BIRC3, PFKL, DDIT4, RUNX1, ALPP, HNF4A, ITGAL, SOCS1, ABCA1, SMAD3, POLR1G, COL18A1,
H19, FZR1, NFKBIA, AHNAK, SLC16A3, PTP4A3, GATA3, PHGDH, CD44, TRAF3, MRTFA, PNPT1, ATF4, S100A10, PSMB8, DNAJC28, ITGB2, KLF4, SEC14L2, VIM, AURKB, XBP1P1, IFITM1, JUN, HOOK2,
F2R, PPP1R15A, DNMT1, CXXC1, PSMB9, LGALS1, ERAP2, MMP9, SOAT2, EEF1A2, FCGR2B, PRKCSH, LMNA, ADM, INPP5D, NR5A1, KCNH4, RPL3, CCND1, POU5F1, CD40, DNPEP, HOOK1, TNFRSF14, MYB,
SOX4, IL6ST, CDAN1, BCL3, JUND, FKTN, ANXA2, PLAU, IFITM3, TYK2, CXCL2, SLC16A12, OSER1, NFIL3, S100A6, MT2A, COL2A1, PRKCB, RORC, TXNIP, LSP1, IFNGR2, MSC, SLC25A51, SLC4A4,
GPX4, RPL7L1, LGALS3, NDRG1, STMN3, S100A9, TNFRSF9, PXDN, TFRC, IRF5, COLEC11, CELSR1, HSD17B14, PDGFB, FOSL2, ACHE, ANKRD33B, APP, BASP1, LEF1, CCND2, SHCBP1, NFKB2, LFNG, GDF15,
FANCA, PDPK1, NUCB1, KLF2, AHRR, B2M, MELTF, PPARG, XTBD1, LGALS9, CCND3, JUNB, HSD17B7P2, CXCR4, SOX2, LOXL2, SEMA3E, IRF7, ZFP36L1, GNAS, S100A4, LEP, NANOS2, MTCH1, HECA,
CFTR, PLAUR, KLF6, FOXO1, GBP2, FASN, ZNF486, CCN2, NRXN2, ATF3, DNMT3B, S100A8, ACTB, CCL5, BCL6, LAPTM5, CD48, ITIH5, CADPS2, CD68, FOXA1, IRF4, TNF, PTPN22, PAX5,
FADS1, PITX1, IL18R1, PTGS2, CD244, BACH2, HIF3A, COL1A1, CEBPD, SLC11A1, DDC, BCL11A, FLNC, DPP4, SULT1A1, PDLIM4, CDH15, CD79B, MX1, LTB, MAP3K8, CHAMP1, CD82, PPA2, LAIR1,
IGFBP3, PTGER4, FKBP5, CD74, ASS1, PFKP, ZMIZ1, CD6, IL1R2, SLC44A2, ERBB2, ANXA1, SOCS3, CDC37, UPP1, CAVIN1, RXRA, ENO1, SLC38A1, TIMP1, KLF5, EPAS1, ACTA2, RGS18, ANK1,
PMEL, SMAD7, HSPD1, GABPB1, DPYSL2, KCNH6, ID2, CACNA1S, NANOG, MYO1F, TNFSF14, GADD45B, GBX2, HACD4, TCAF1, MRPS12, SGK1, STAT2, LIF, TCEA3, ARHGDIB
